Disease: Parkinson's disease
Species: Xenopus tropicalis
Database: Alliance of Genome Resources disease annotations
Description: A synucleinopathy that has material basis in degeneration of the central nervous system that often impairs motor skills, speech, and other functions.
Identifier: DOID:14330
Synonyms: idiopathic Parkinson's disease; idiopathic Parkinson disease; Lewy Body Parkinson's Disease; Lewy Body Parkinson Disease; Paralysis Agitans; Parkinson disease
Parent terms: is a synucleinopathy; is a Parkinsonism
Child terms with annotated genes: late onset Parkinson's disease (30); early-onset Parkinson's disease (29); dopamine transporter deficiency syndrome (3); mitochondrial Parkinson's disease (3); amyotrophic lateral sclerosis-parkinsonism/dementia complex 1 (1)
Evidence codes: IEA electronic annotation

Associated genes (305):
- a2m: implicated via orthology, IEA based on A2M (Hsa)
- a2mb (alpha-2-macroglobulin B): implicated via orthology, IEA based on A2M (Hsa)
- aak1: implicated via orthology, IEA based on sel-5 (Cel)
- abl1: marker via orthology, IEA based on ABL1 (Hsa), Abl1 (Rno)
- ache: marker via orthology, IEA based on ACHE (Hsa)
- adcy5: implicated via orthology, IEA based on Adcy5 (Mmu)
- adh1b: implicated via orthology, IEA based on Adh7 (Mmu)
- adh6 (alcohol dehydrogenase 6 (class V)): implicated via orthology, IEA based on Adh7 (Mmu)
- afdn: marker via orthology, IEA based on AFDN (Hsa)
- agtr1: marker via orthology, IEA based on AGTR1 (Hsa)
- akt1: marker via orthology, IEA based on AKT1 (Hsa) | implicated via orthology, IEA based on AKT1 (Hsa), Akt (Dme)
- akt2 (v-akt murine thymoma viral oncogene homolog 2): implicated via orthology, IEA based on Akt (Dme)
- anxa5: marker via orthology, IEA based on ANXA5 (Hsa)
- ap1g1: implicated via orthology, IEA based on APL4 (Sce)
- ap1g2: implicated via orthology, IEA based on APL4 (Sce)
- apaf1: marker via orthology, IEA based on APAF1 (Hsa)
- apcs.2: marker via orthology, IEA based on CRP (Hsa)
- apcs.3: marker via orthology, IEA based on CRP (Hsa)
- apoa1: marker via orthology, IEA based on APOA1 (Hsa)
- apoe: marker via orthology, IEA based on APOE (Hsa)
- app: implicated via orthology, IEA based on APP (Hsa)
- arpc3: implicated via orthology, IEA based on Arpc3 (Rno)
- atg7: implicated via orthology, IEA based on Atg7 (Mmu)
- atg9a (autophagy related 9A): implicated via orthology, IEA based on Atg9 (Dme)
- atg9b (autophagy related 9B): implicated via orthology, IEA based on Atg9 (Dme)
- atm: implicated via orthology, IEA based on ATM (Hsa)
- atp13a2: implicated via orthology, IEA based on ATP13A2 (Hsa), atp13a2 (Dre), catp-6 (Cel)
- atp13a3 (ATPase type 13A3): implicated via orthology, IEA based on catp-6 (Cel)
- atp13a4: implicated via orthology, IEA based on catp-6 (Cel)
- atp13a5: implicated via orthology, IEA based on catp-6 (Cel)
- atp13a5l: implicated via orthology, IEA based on catp-6 (Cel)
- atp6v0a1: implicated via orthology, IEA based on Vha100-1 (Dme)
- atp6v0a2: implicated via orthology, IEA based on Vha100-1 (Dme)
- atp6v0a4: implicated via orthology, IEA based on Vha100-1 (Dme)
- axin2: implicated via orthology, IEA based on Axin2 (Rno)
- b2m: marker via orthology, IEA based on B2M (Hsa)
- bdnf: marker via orthology, IEA based on BDNF (Hsa)
- bmp2k: implicated via orthology, IEA based on sel-5 (Cel)
- bok: implicated via orthology, IEA based on Buffy (Dme)
- calr: implicated via orthology, IEA based on crt-1 (Cel)
- calr3: implicated via orthology, IEA based on crt-1 (Cel)
- casp3.2 (caspase 3, gene 2): implicated via orthology, IEA based on CASP3 (Hsa)
- casp9: implicated via orthology, IEA based on CASP9 (Hsa)
- cast: marker via orthology, IEA based on CAST (Hsa)
- cck: implicated via orthology, IEA based on CCK (Hsa)
- ccn2: marker via orthology, IEA based on Ccn2 (Rno)
- cdnf: implicated via orthology, IEA based on manf-1 (Cel)
- chchd10: implicated via orthology, IEA based on Chchd2 (Dme)
- chchd2: implicated via orthology, IEA based on Chchd2 (Dme)
- chrnb3: implicated via orthology, IEA based on CHRNB3 (Hsa)
- cox10: implicated via orthology, IEA based on Cox10 (Mmu)
- creb1: implicated via orthology, IEA based on CREB1 (Hsa)
- crh: marker via orthology, IEA based on CRH (Hsa)
- crh.2: marker via orthology, IEA based on CRH (Hsa)
- crp.1: marker via orthology, IEA based on CRP (Hsa)
- crp.2: marker via orthology, IEA based on CRP (Hsa)
- ctsb: implicated via orthology, IEA based on CtsB (Dme)
- cyp1a1: implicated via orthology, IEA based on CYP1A1 (Hsa)
- dbh: implicated via orthology, IEA based on DBH (Hsa) | marker via orthology, IEA based on DBH (Hsa)
- dbn1: marker via orthology, IEA based on Dbn1 (Rno)
- dctn1: implicated via orthology, IEA based on dctn1a (Dre)
- ddc: implicated via orthology, IEA based on DDC (Hsa), Ddc (Rno) | marker via orthology, IEA based on Ddc (Rno)
- dlg1: marker via orthology, IEA based on Dlg1 (Rno)
- dlg4: marker via orthology, IEA based on Dlg4 (Rno)
- dnajc13: implicated via orthology, IEA based on DNAJC13 (Hsa)
- dnajc6: implicated via orthology, IEA based on DNAJC6 (Hsa), aux (Dme)
- dnm1l: implicated via orthology, IEA based on drp-1 (Cel)
- drd1: implicated via orthology, IEA based on Drd1 (Rno)
- drd2: marker via orthology, IEA based on Drd2 (Rno) | implicated via orthology, IEA based on Drd2 (Mmu), dop-2 (Cel)
- drd5: marker via orthology, IEA based on DRD5 (Hsa)
- egf: marker via orthology, IEA based on EGF (Hsa)
- egfr: marker via orthology, IEA based on EGFR (Hsa)
- eif2ak2: implicated via orthology, IEA based on EIF2AK2 (Hsa)
- eif4g1 (eukaryotic translation initiation factor 4 gamma, 1): implicated via orthology, IEA based on TIF4631 (Sce)
- eif4g2: implicated via orthology, IEA based on TIF4631 (Sce)
- eif4g3: implicated via orthology, IEA based on TIF4631 (Sce)
- en1: implicated via orthology, IEA based on EN1 (Hsa), En1 (Mmu)
- ephx1: implicated via orthology, IEA based on EPHX1 (Hsa)
- ephx2: implicated via orthology, IEA based on EPHX2 (Hsa)
- epo: implicated via orthology, IEA based on EPO (Hsa)
- erbb2: marker via orthology, IEA based on ERBB2 (Hsa)
- esr2: implicated via orthology, IEA based on ESR2 (Hsa)
- fas: marker via orthology, IEA based on FAS (Hsa)
- faslg (Fas ligand): marker via orthology, IEA based on FASLG (Hsa), Faslg (Rno)
- fbxo7: implicated via orthology, IEA based on FBXO7 (Hsa)
- fbxo9: implicated via orthology, IEA based on CG5961 (Dme)
- fdxr (ferredoxin reductase): implicated via orthology, IEA based on ARH1 (Sce)
- fez1 (fasciculation and elongation protein zeta 1): marker via orthology, IEA based on Fez1 (Rno)
- foxo1: implicated via orthology, IEA based on daf-16 (Cel), foxo (Dme)
- foxo3: implicated via orthology, IEA based on daf-16 (Cel), foxo (Dme)
- foxo4: implicated via orthology, IEA based on daf-16 (Cel), foxo (Dme)
- gak: implicated via orthology, IEA based on aux (Dme)
- gdf5: marker via orthology, IEA based on Gdf5 (Rno) | implicated via orthology, IEA based on GDF5 (Hsa)
- gdnf: marker via orthology, IEA based on GDNF (Hsa)
- gigyf2: implicated via orthology, IEA based on GIGYF2 (Hsa)
- gipc1: implicated via orthology, IEA based on gipc-1 (Cel)
- gipc2: implicated via orthology, IEA based on gipc-1 (Cel)
- gipc3: implicated via orthology, IEA based on gipc-1 (Cel)
- gjc2: marker via orthology, IEA based on Gjc2 (Rno)
- glrx: implicated via orthology, IEA based on glrx-10 (Cel)
- glrx2 (glutaredoxin 2): implicated via orthology, IEA based on glrx-10 (Cel)
- gopc: marker via orthology, IEA based on Gopc (Rno) | implicated via orthology, IEA based on Gopc (Rno)
- gpi: implicated via orthology, IEA based on gpi-1 (Cel)
- gpr37: implicated via orthology, IEA based on GPR37 (Hsa)
- grk3: marker via orthology, IEA based on Grk3 (Rno)
- grk5: implicated via orthology, IEA based on GRK5 (Hsa) | marker via orthology, IEA based on GRK5 (Hsa), Grk5 (Rno)
- grk6: marker via orthology, IEA based on Grk6 (Rno) | implicated via orthology, IEA based on GRK6 (Hsa)
- grm5: marker via orthology, IEA based on Grm5 (Rno)
- grn: marker via orthology, IEA based on GRN (Hsa)
- gsk3b: implicated via orthology, IEA based on Gsk3b (Rno)
- gstm1: implicated via orthology, IEA based on GSTM1 (Hsa)
- gsto1: implicated via orthology, IEA based on GSTO2 (Hsa)
- gsto2: implicated via orthology, IEA based on GSTO1 (Hsa)
- gstt1: implicated via orthology, IEA based on GSTT1 (Hsa)
- hbe1: marker via orthology, IEA based on HBB (Hsa)
- hbe1.2: marker via orthology, IEA based on HBB (Hsa)
- hbg2: marker via orthology, IEA based on HBB (Hsa)
- hcn4: marker via orthology, IEA based on Hcn3 (Rno)
- hdac6: implicated via orthology, IEA based on hda-6 (Cel)
- hgs: implicated via orthology, IEA based on VPS27 (Sce)
- hipk1: implicated via orthology, IEA based on hpk-1 (Cel)
- hipk2: implicated via orthology, IEA based on hpk-1 (Cel)
- hipk3: implicated via orthology, IEA based on hpk-1 (Cel)
- hmgcr: implicated via orthology, IEA based on HMGCR (Hsa)
- hmox1 (heme oxygenase 1): implicated via orthology, IEA based on HMOX1 (Hsa)
- hnmt (histamine N-methyltransferase): implicated via orthology, IEA based on HNMT (Hsa)
- hsf1 (heat shock transcription factor 1): implicated via orthology, IEA based on Hsf1 (Rno)
- hspa4: marker via orthology, IEA based on Hspa4 (Rno)
- hspa8: marker via orthology, IEA based on HSPA8 (Hsa), Hspa8 (Rno) | implicated via orthology, IEA based on HSPA8 (Hsa)
- hspa9: implicated via orthology, IEA based on HSPA9 (Hsa), Hsc70-5 (Dme), SSC1 (Sce); IEA based on HSPA9 (Hsa) | marker via orthology, IEA based on HSPA9 (Hsa)
- hspd1: marker via orthology, IEA based on Hspd1 (Rno)
- htr1a: implicated via orthology, IEA based on Htr1a (Rno)
- htra1: implicated via orthology, IEA based on HtrA2 (Dme)
- htra2: implicated via orthology, IEA based on HTRA2 (Hsa), HtrA2 (Dme)
- htra3: implicated via orthology, IEA based on HtrA2 (Dme)
- htra4: implicated via orthology, IEA based on HtrA2 (Dme)
- htt: implicated via orthology, IEA based on HTT (Hsa)
- igf1r: implicated via orthology, IEA based on Igf1r (Rno), daf-2 (Cel) | marker via orthology, IEA based on IGF1R (Hsa)
- igf2: marker via orthology, IEA based on IGF2 (Hsa)
- il1b: implicated via orthology, IEA based on IL1B (Hsa), Il1b (Rno)
- insr: implicated via orthology, IEA based on daf-2 (Cel)
- insrr: implicated via orthology, IEA based on daf-2 (Cel)
- kcnn2 (potassium channel, calcium activated intermediate/small conductance subfamily N alpha, member 2): implicated via orthology, IEA based on Kcnn2 (Mmu)
- lep: implicated via orthology, IEA based on Lep (Rno)
- LOC100485189: implicated via orthology, IEA based on KLK6 (Hsa)
- LOC100485347: implicated via orthology, IEA based on KLK6 (Hsa)
- LOC100486839: implicated via orthology, IEA based on Adh7 (Mmu)
- LOC100487533: implicated via orthology, IEA based on KLK6 (Hsa)
- LOC100487584: implicated via orthology, IEA based on Mul1 (Dme)
- LOC100489188: implicated via orthology, IEA based on Fer2 (Dme)
- LOC100490385: implicated via orthology, IEA based on GSTP1 (Hsa)
- LOC100492409: implicated via orthology, IEA based on fpn-1.1 (Cel)
- LOC100494223: implicated via orthology, IEA based on S100B (Hsa)
- LOC100495198: marker via orthology, IEA based on Maob (Rno) | implicated via orthology, IEA based on MAOB (Hsa)
- LOC100496615 (sialic acid-binding lectin): implicated via orthology, IEA based on ANG (Hsa)
- LOC100498331 (glutathione S-transferase omega-1): implicated via orthology, IEA based on GSTO2 (Hsa)
- LOC101730710: implicated via orthology, IEA based on GSTP1 (Hsa)
- LOC101735171: marker via orthology, IEA based on HBB (Hsa)
- LOC105946059: implicated via orthology, IEA based on EPHX1 (Hsa)
- LOC105946938: implicated via orthology, IEA based on IL1B (Hsa), Il1b (Rno)
- LOC116406486 (probable cation-transporting ATPase 13A4): implicated via orthology, IEA based on catp-6 (Cel)
- lpcat1: marker via orthology, IEA based on LPCAT1 (Hsa)
- lrrk1: implicated via orthology, IEA based on Lrrk (Dme), lrk-1 (Cel)
- lrrk2: implicated via orthology, IEA based on LRRK2 (Hsa), lrrk2 (Dre); IEA based on LRRK2 (Hsa) | marker via orthology, IEA based on LRRK2 (Hsa)
- manf: implicated via orthology, IEA based on manf-1 (Cel)
- maob: marker via orthology, IEA based on Maob (Rno) | implicated via orthology, IEA based on MAOB (Hsa)
- map2k6: implicated via orthology, IEA based on sek-1 (Cel)
- mapk1: implicated via orthology, IEA based on MAPK1 (Hsa)
- mapk10: implicated via orthology, IEA based on bsk (Dme)
- mapk11: implicated via orthology, IEA based on pmk-1 (Cel)
- mapk12: implicated via orthology, IEA based on pmk-1 (Cel)
- mapk12 (provisional): implicated via orthology, IEA based on pmk-1 (Cel)
- mapk13: implicated via orthology, IEA based on pmk-1 (Cel)
- mapk14: implicated via orthology, IEA based on pmk-1 (Cel)
- mapk8: implicated via orthology, IEA based on bsk (Dme)
- mapt: implicated via orthology, IEA based on MAPT (Hsa)
- mchr1: implicated via orthology, IEA based on npr-24 (Cel)
- mchr1.2: implicated via orthology, IEA based on npr-24 (Cel)
- mhc2-daa: implicated via orthology, IEA based on HLA-DRA (Hsa)
- mhc2-dab: implicated via orthology, IEA based on HLA-DRB1 (Hsa)
- minar2: implicated via orthology, IEA based on Minar2 (Mmu)
- mtrr: implicated via orthology, IEA based on MTRR (Hsa)
- mul1: implicated via orthology, IEA based on Mul1 (Dme)
- mul1a: implicated via orthology, IEA based on Mul1 (Dme)
- mxd1: implicated via orthology, IEA based on mdl-1 (Cel)
- mxd3: implicated via orthology, IEA based on mdl-1 (Cel)
- mxd4: implicated via orthology, IEA based on mdl-1 (Cel)
- mxi1: implicated via orthology, IEA based on mdl-1 (Cel)
- ndufa13: marker via orthology, IEA based on NDUFA13 (Hsa)
- ndufv2: implicated via orthology, IEA based on NDUFV2 (Hsa)
- nedd8 (neural precursor cell expressed, developmentally down-regulated 8): marker via orthology, IEA based on NEDD8 (Hsa)
- nefl: marker via orthology, IEA based on NEFL (Hsa)
- ngfr: marker via orthology, IEA based on NGFR (Hsa)
- nos1: marker via orthology, IEA based on NOS1 (Hsa)
- nox1: implicated via orthology, IEA based on Nox1 (Rno)
- nqo1: implicated via orthology, IEA based on NQO2 (Hsa)
- nr4a1: implicated via orthology, IEA based on Nr4a1 (Rno)
- nr4a2: implicated via orthology, IEA based on NR4A2 (Hsa), Nr4a2 (Mmu)
- nsf: implicated via orthology, IEA based on comt (Dme)
- ntsr1: marker via orthology, IEA based on NTSR1 (Hsa)
- nus1: implicated via orthology, IEA based on Tango14 (Dme)
- ogg1: marker via orthology, IEA based on OGG1 (Hsa)
- oprd1: implicated via orthology, IEA based on npr-24 (Cel)
- oprk1: implicated via orthology, IEA based on npr-24 (Cel)
- oprl1: implicated via orthology, IEA based on npr-24 (Cel)
- oprm1: implicated via orthology, IEA based on npr-24 (Cel)
- optn: marker via orthology, IEA based on Optn (Rno)
- pak4: implicated via orthology, IEA based on mbt (Dme)
- pak6: implicated via orthology, IEA based on mbt (Dme)
- park7: implicated via orthology, IEA based on DJ-1α (Dme), PARK7 (Hsa), Park7 (Rno), dj-1β (Dme), djr-1.1; IEA based on PARK7 (Hsa)
- parp1: implicated via orthology, IEA based on PARP1 (Hsa)
- pdxk: implicated via orthology, IEA based on Pdxk (Dme)
- penk: marker via orthology, IEA based on Penk (Rno)
- pgk1: implicated via orthology, IEA based on Pgk (Dme)
- phactr2: implicated via orthology, IEA based on PHACTR2 (Hsa)
- pik3c3: implicated via orthology, IEA based on VPS34 (Sce)
- pisd: implicated via orthology, IEA based on PSD1 (Sce)
- pitx3: implicated via orthology, IEA based on Pitx3 (Mmu)
- pkr2: implicated via orthology, IEA based on EIF2AK2 (Hsa)
- pkr3: implicated via orthology, IEA based on EIF2AK2 (Hsa)
- pla2g6: implicated via orthology, IEA based on PLA2G6 (Hsa)
- polg: implicated via orthology, IEA based on POLG (Hsa)
- ppargc1a: marker via orthology, IEA based on PPARGC1A (Hsa) | implicated via orthology, IEA based on PPARGC1A (Hsa); IEA based on Ppargc1a (Mmu), srl (Dme)
- ppargc1b: implicated via orthology, IEA based on srl (Dme)
- ppp1r9b: marker via orthology, IEA based on Ppp1r9b (Rno)
- ppp2ca: marker via orthology, IEA based on PPP2CA (Hsa)
- pprc1: implicated via orthology, IEA based on srl (Dme)
- prkaa1: implicated via orthology, IEA based on AMPKα (Dme)
- prkaa2: implicated via orthology, IEA based on AMPKα (Dme)
- prlhr: implicated via orthology, IEA based on npr-4 (Cel)
- psmc1: implicated via orthology, IEA based on Rpt2 (Dme)
- ptch1: implicated via orthology, IEA based on ptc-1 (Cel)
- ptch2: implicated via orthology, IEA based on ptc-1 (Cel)
- ptgis: implicated via orthology, IEA based on PTGIS (Hsa)
- ptn: implicated via orthology, IEA based on Ptn (Rno)
- ptprn: implicated via orthology, IEA based on ida-1 (Cel)
- ptprn2: implicated via orthology, IEA based on ida-1 (Cel)
- rab32: implicated via orthology, IEA based on RAB32 (Hsa); IEA based on Rab32 (Dme)
- rab38: implicated via orthology, IEA based on Rab32 (Dme)
- rhot1: implicated via orthology, IEA based on GEM1 (Sce), Miro (Dme)
- rhot2: implicated via orthology, IEA based on GEM1 (Sce), Miro (Dme)
- rps6kc1 (ribosomal protein S6 kinase, 52kDa, polypeptide 1): implicated via orthology, IEA based on Rps6kc1 (Dme)
- rps6kl1: implicated via orthology, IEA based on Rps6kc1 (Dme)
- rrn3: implicated via orthology, IEA based on Rrn3 (Mmu)
- rtcb: implicated via orthology, IEA based on rtcb-1 (Cel)
- scamp5: implicated via orthology, IEA based on scamp5a (Dre)
- sdha: marker via orthology, IEA based on SDHA (Hsa)
- sec22b: implicated via orthology, IEA based on sec-22 (Cel)
- septin10: implicated via orthology, IEA based on SEPTIN14 (Hsa)
- septin4: marker via orthology, IEA based on SEPTIN4 (Hsa)
- serpinf1: marker via orthology, IEA based on SERPINF1 (Hsa)
- sh3gl2: implicated via orthology, IEA based on SH3GL2 (Hsa)
- sirt1: implicated via orthology, IEA based on SIR2 (Sce)
- slc11a2: implicated via orthology, IEA based on SLC11A2 (Hsa)
- slc17a6: implicated via orthology, IEA based on VGlut1 (Dme)
- slc17a7: implicated via orthology, IEA based on VGlut1 (Dme)
- slc17a8: implicated via orthology, IEA based on VGlut1 (Dme)
- slc18a2: implicated via orthology, IEA based on Slc18a2 (Rno); IEA based on SLC18A2 (Hsa) | marker via orthology, IEA based on SLC18A2 (Hsa), Slc18a2 (Rno)
- slc40a1: implicated via orthology, IEA based on fpn-1.1 (Cel)
- slc41a1: implicated via orthology, IEA based on CG33181 (Dme)
- slc41a2: implicated via orthology, IEA based on CG33181 (Dme)
- snca: marker via orthology, IEA based on SNCA (Hsa) | implicated via orthology, IEA based on SNCA (Hsa), Snca (Mmu), Snca (Rno)
- sncaip: implicated via orthology, IEA based on SNCAIP (Hsa)
- sncb: implicated via orthology, IEA based on SNCB (Hsa) | marker via orthology, IEA based on SNCB (Hsa)
- sncg: marker via orthology, IEA based on SNCG (Hsa)
- sod1 (superoxide dismutase 1): implicated via orthology, IEA based on SOD1 (Hsa)
- sod2: implicated via orthology, IEA based on SOD2 (Sce)
- spcs2: implicated via orthology, IEA based on spcs-2 (Cel)
- spr: implicated via orthology, IEA based on Spr (Mmu)
- srrm2: marker via orthology, IEA based on SRRM2 (Hsa)
- sstr1: implicated via orthology, IEA based on npr-24 (Cel)
- sstr2: implicated via orthology, IEA based on npr-24 (Cel)
- sstr3: implicated via orthology, IEA based on npr-24 (Cel)
- sstr4: implicated via orthology, IEA based on npr-24 (Cel)
- sstr5 (somatostatin receptor 5): implicated via orthology, IEA based on npr-24 (Cel)
- synj1: implicated via orthology, IEA based on SYNJ1 (Hsa), Synj (Dme)
- synj2: implicated via orthology, IEA based on Synj (Dme)
- tardbp (TAR DNA binding protein): implicated via orthology, IEA based on TARDBP (Hsa)
- tcirg1: implicated via orthology, IEA based on Vha100-1 (Dme)
- tcn2: implicated via orthology, IEA based on TCN2 (Hsa)
- tfam: implicated via orthology, IEA based on TFAM (Hsa); IEA based on TFAM (Hsa), Tfam (Mmu)
- th: implicated via orthology, IEA based on TH (Hsa), Th (Rno), cat-2 (Cel), ple (Dme) | marker via orthology, IEA based on TH (Hsa), Th (Rno)
- th2: implicated via orthology, IEA based on cat-2 (Cel), ple (Dme)
- tmem230: implicated via orthology, IEA based on TMEM230 (Hsa)
- tor1a: implicated via orthology, IEA based on tor-2 (Cel)
- tor1b: implicated via orthology, IEA based on tor-2 (Cel)
- tor2a: implicated via orthology, IEA based on tor-2 (Cel)
- tppp3: implicated via orthology, IEA based on ringer (Dme)
- twnk: implicated via orthology, IEA based on Twnk (Mmu)
- uchl1: implicated via orthology, IEA based on UCHL1 (Hsa); IEA based on Uch (Dme), ubh-1 (Cel)
- vdac1: marker via orthology, IEA based on VDAC1 (Hsa)
- vdr: implicated via orthology, IEA based on VDR (Hsa)
- vip: marker via orthology, IEA based on VIP (Hsa)
- vps11: implicated via orthology, IEA based on PEP5 (Sce)
- vps13a (vacuolar protein sorting 13 homolog A): implicated via orthology, IEA based on VPS13 (Sce)
- vps13c: implicated via orthology, IEA based on VPS13 (Sce)
- vps35: implicated via orthology, IEA based on VPS35 (Hsa), VPS35 (Sce), Vps35 (Dme), Vps35 (Mmu)
- vps41: implicated via orthology, IEA based on vps-41 (Cel)
- XB22062350: implicated via orthology, IEA based on NAT2 (Hsa)
- XB5745823: marker via orthology, IEA based on HBB (Hsa)
- XB5802829: implicated via orthology, IEA based on ANG (Hsa)
- XB5857568: marker via orthology, IEA based on APOA1 (Hsa)
- XB5867320: implicated via orthology, IEA based on tsp-17 (Cel)
- XB994602: implicated via orthology, IEA based on npr-4 (Cel)
- yif1b: implicated via orthology, IEA based on yif-1 (Cel)

Further genes annotated to more specific terms (29):
- adh1a (alcohol dehydrogenase 1A (class I), alpha polypeptide)
- adh1c (alcohol dehydrogenase 1C (class I), gamma polypeptide)
- adh7 (alcohol dehydrogenase 7 (class IV), mu or sigma polypeptide)
- atp13al (ATPase type 13A like)
- atxn2 (ataxin 2)
- atxn3 (ataxin 3)
- faah2 (fatty acid amide hydrolase 2)
- fcho1 (FFCH and mu domain containing endocytic adaptor 1)
- fcho2 (FCH and mu domain containing endocytic adaptor 2)
- LOC100487777 (alcohol dehydrogenase 1)
- LOC100488099 (NADP-dependent alcohol dehydrogenase)
- LOC100494846 (probable cation-transporting ATPase 13A5)
- mfn1 (mitofusin 1)
- mfn2 (mitofusin 2)
- mtfp1 (mitochondrial fission process 1)
- pmpcb (peptidase (mitochondrial processing) beta)
- psap (prosaposin (variant Gaucher disease and variant metachromatic leukodystrophy))
- psen1 (presenilin 1)
- psen2 (presenilin 2)
- ptpa (protein phosphatase 2 phosphatase activator)
- rab39b (RAB39B, member RAS oncogene family)
- sgip1 (SH3GL interacting endocytic adaptor 1)
- slc6a2 (solute carrier family 6 member 2)
- slc6a3 (solute carrier family 6 (neurotransmitter transporter), member 3)
- tbp (TATA-box binding protein)
- trpm7 (transient receptor potential cation channel subfamily M member 7)
- uqcrc1 (ubiquinol-cytochrome c reductase core protein 1)
- znf786 (zinc finger protein 816)
- znf84l (zinc finger protein 84 like)
